Category: Transcription factor: GATA
Species: Caenorhabditis elegans
Database: WormCat

Genes (11):
egl-18 elt-1 elt-2 elt-3 elt-4 elt-6 elt-7 end-1 end-3 med-1 med-2
